Organism: Homo sapiens
Source: miEAA, miRTarBase mature

microRNAs (8):
hsa-miR-5700, hsa-miR-6867-5p, hsa-miR-34a-5p, hsa-miR-92b-3p, hsa-miR-142-3p, hsa-miR-193b-3p, hsa-miR-574-5p, hsa-miR-186-5p

microRNA set: XRCC1
